# fused first pharyngeal arch

Organism: Mus musculus
Source: Mouse Genome Informatics, Mammalian Phenotype annotations of single-gene genotypes

the first arch fails to fully divide along the midline

Genes whose perturbation gives this phenotype (6):
- Disp1 (dispatched RND transporter family member 1): Disp1<tm1Pab>/Disp1<tm1Pab> PMID:12372301
- Pgap1 (post-GPI attachment to proteins 1): Pgap1<oto>/Pgap1<oto> PMID:10529425
- Twsg1 (twisted gastrulation BMP signaling modulator 1): Twsg1<tm1.1Mboc>/Twsg1<tm1.1Mboc> PMID:15013800
- Smo (smoothened, frizzled class receptor): Smo<tm1.1Pab>/Smo<tm1.1Pab> PMID:12372301
- Hhex (hematopoietically expressed homeobox): Hhex<tm1Rbe>/Hhex<tm1Rbe> PMID:10804184
- Pcsk6 (proprotein convertase subtilisin/kexin type 6): Pcsk6<tm1Rob>/Pcsk6<tm1Rob> PMID:10809672

Identifier: MP:0010335
Synonyms: first branchial arch fusion; fused first branchial arch
Parent terms: is a abnormal first pharyngeal arch morphology
